Compound: DL-METHIONINE
Species: Homo sapiens
Database: DSigDB
Evidence: text mining of abstracts

Genes named with it (166):
- RPS6KB1: PMID 24995926, 20610638, 22264868, 22298573, 21536668, 21438886
- TXN: PMID 24632144, 23776515, 23283574, 21345799, 21345799, 23022439
- OPTN: PMID 21958850, 21958850, 20610779, 20156579, 24052268, 22650988
- CBL: PMID 20045141, 21777659, 21193606, 22583536, 20156580, 24565893
- TSC1: PMID 24710037, 22202641, 21411609, 22263639, 21447402, 21135097
- CSF2: PMID 21355575, 21355575, 23464858, 22905140, 23437274, 20514992
- SHBG: PMID 22304623, 20420682, 21079794, 22937649, 24869798
- MMVP1: PMID 23870128, 24362312, 21517845, 23415654, 21536668, 21438886
- HSD11B1: PMID 22499465, 23053611, 19184342, 20581677, 20133843, 24815046
- EGFR: PMID 24708244, 23159529, 23721103, 21177758, 19946787, 20299508
- BDNF-AS: PMID 24229538, 21727254, 22901763, 23165919, 23850432, 20921572
- SLC43A2: PMID 24136390, 20693451, 21764911, 22976763, 23038252, 22800651
- LEP: PMID 20538896, 20554934, 23840890, 23236485, 20871132, 21735104
- MTHFR: PMID 23262195, 24323041, 24919337, 24116181, 24510388, 21799811
- TNF: PMID 22859300, 22121808, 22121808, 21658846, 23066023, 23112047
- CBS: PMID 19914636, 23117410, 21467968, 21736807, 21644223, 19815389
- AURKB: PMID 20454975, 21156208, 20610638, 20952580, 21241739, 20038583
- AKR1B1: PMID 24766658, 21658005, 23340676, 23340676, 19802006, 20007693
- PDXP (pyridoxal phosphatase): PMID 21832086, 24412203, 23907430, 21369990, 21749987, 20550197
- PLXNB2: PMID 24450104, 22411235, 24699458, 22486649, 20855418
- LDHA: PMID 23011788, 23011788, 24604888, 22080017, 19914792, 22266362
- VWF: PMID 19951970, 21917758, 22102189, 20801605, 19812385, 19969076
- G6PC1: PMID 22724169, 22724169, 23644108, 23644108, 21106925, 21106925
- CBX8: PMID 24303205, 22528285, 24990505, 22160176, 20432447, 23886847
- MRPL23: PMID 20026206, 20309679, 20064662, 23630590, 23452040, 19895818
- GCG: PMID 24749059, 22056209, 22056209, 22260861, 24731640, 24993337
- ACKR5: PMID 23593564, 23593564, 23112047, 23044079, 21977229, 22628578
- SLC25A21: PMID 24397525, 22937649, 24869798, 24565893, 19649694
- PLG: PMID 20842143, 23283239, 22517898, 22517898, 24158004
- JUP: PMID 22771451, 23206179, 24520968, 24398509, 24331433, 23072643
- GFAP (glial fibrillary acidic protein): PMID 22076950, 24088576, 23780662, 23175354, 21312066
- TYRP1: PMID 23590141, 20690678, 24389228, 20184868, 24493013, 24756713
- TNFAIP1: PMID 20410093, 20351558, 23408942, 21991445, 22124338, 23153734
- REXO1L1P: PMID 20018245, 22202809, 20306234, 22266362, 23054783, 19958171
- INS: PMID 23909418, 23909418, 23280887, 22011443, 21860247, 22362777
- GGH: PMID 21957483, 24847356, 23312330, 22911428, 23640683, 23640683
- ISYNA1: PMID 21382440, 22187660, 20028852, 23050647, 24730561, 20358868
- SREBF1: PMID 24995926, 24141248, 20368703, 19957376, 22521344, 23399444
- IGFBP1: PMID 24390990, 24390990, 21794015, 20487098, 23919886, 20144629
- RHO: PMID 24550364, 21909460, 22197750, 21570983, 23357156, 23150628
- BCL2: PMID 22706738, 22611939, 23619570, 23315129, 21321532, 20188811
- CASP3: PMID 24146099, 22706738, 23619570, 20876229, 23315129, 24191262
- NPHS1: PMID 23804545, 24415698, 22627743, 20181867, 20302285, 24138118
- TPM3: PMID 20599798, 23590141, 20184868, 20952580, 24493013, 24493013
- SOD1: PMID 22137339, 21535357, 21605677, 20515679, 24224837, 21075044
- SLC25A16: PMID 24357164, 24267569, 23342488, 22243664, 20536447, 24821319
- MMACHC: PMID 21748409, 19836982, 20632110, 20924684, 24210589
- DNMT1: PMID 22438930, 22430800, 23593564, 23593564, 23619570, 24578214
- SMUG1: PMID 22172394, 24136390, 20102109, 22339451, 22955084, 22228356
- MSRB1: PMID 22691787, 22405767, 23437085, 20504774, 23988788, 23552991
- KAT5: PMID 21104436, 21958229, 23908111, 23938051, 20458436
- IL6: PMID 24990083, 22121808, 22121808, 24993495, 24993495, 21321532
- GLRX: PMID 23022439, 23022439, 20382110, 20074091, 23157290, 21385868
- SGSM3 (small G protein signaling modulator 3): PMID 21524572, 21729287, 20363127, 21575996, 20545891, 20038112
- CSN2: PMID 19944000, 22965636, 22209464, 21554802, 22762363, 22443319
- F9: PMID 23206179, 23283239, 20008134, 23965383, 24237152, 24158004
- GPX1: PMID 21597062, 22889088, 20577846, 20403626, 23906221, 24669211
- AHCY: PMID 23083214, 22942290, 23266362, 23198993, 23340676, 22959829
- GINS1: PMID 22238549, 22583536, 21106925, 23850676, 24793484
- PPARG: PMID 20156580, 20038583, 20038583, 20038583, 20509914, 24064009
- TACR2 (tachykinin receptor 2): PMID 21902590, 20038544, 22281738, 20600945, 22517745, 24225542
- MAP1A: PMID 22913487, 23634668, 24700462, 23507151, 20521764
- BHMT2: PMID 19923254, 19923254, 19361795, 22357209, 22807109, 22362777
- PNPLA3: PMID 20538896, 20554934, 23928105, 20034933, 22087248, 23398201
- MSRB2: PMID 23988788, 20643759, 23776515, 20872796, 19874542, 19874542
- STXBP1: PMID 23505365, 20582436, 24900682, 22913487, 23634668, 24700462
- CDT1: PMID 24727459, 24727459, 21315686, 21703291, 22290395
- MADD: PMID 21840474, 20797482, 24488484, 24488484, 23472083, 24769283
- KRIT1: PMID 23289948, 21156208, 23939971, 20734113, 23904100, 23106551
- MSRB3 (methionine sulfoxide reductase B3): PMID 22405767, 24777495, 21989933, 24191262, 24191262, 24191262
- CSF3: PMID 23831755, 23831755, 24274767, 24274767, 23342488, 23342488
- UTP25: PMID 21146987, 24100562, 22751663, 22209909, 22554513, 20132454
- MTRR: PMID 24019620, 21092627, 24800750, 20412928, 22665368, 22665368
- SCN5A: PMID 19361795, 20381425, 20058302, 24317018, 24317018
- CFB (complement factor B): PMID 23354278, 24406630, 23650595, 20581744, 24733917, 19671710
- SLC7A5: PMID 22976763, 21820344, 20091333, 20091333, 20091333, 20091333
- KIF22: PMID 22006989, 22208444, 23372826, 24624091, 24624091, 24624091
- ATP1B1: PMID 24060824, 22288197, 24769697, 21521689, 22577880, 21430924
- TAS2R62P: PMID 19763873, 22584618, 22926582, 20213228, 20213228, 21920950
- HMOX1: PMID 22331189, 23036869, 23036869, 23397141, 21297920, 24636201
- COMT: PMID 23110189, 20038544, 22963606, 23966969, 19946713, 18547681
- CDKN2A: PMID 20709756, 20978370, 21916701, 24065197, 24065197, 24065197
- ROS1: PMID 22006472, 23614021, 21748404, 24318105, 23206179, 20958268
- MMP9: PMID 23480758, 21382440, 20227264, 23361394, 24495916, 24495916
- CYREN: PMID 21095072, 24500771, 22174514, 22228362, 22955084, 22065084
- ACACA: PMID 23209126, 20654103, 24793484, 23971515, 22750465
- TRAPPC9: PMID 22796156, 22571601, 20979939, 22078297, 20938722
- MLYCD (malonyl-CoA decarboxylase): PMID 22083307, 20548286, 23701387, 22913202, 21492876, 21748768
- VSIG2: PMID 20357079, 21467968, 20028852, 20566639, 20561703, 20638879
- ABCA1: PMID 20359507, 19748164, 20043647, 20043647, 20471811, 22171558
- TLR4: PMID 24111943, 21488066, 20509914, 20509914, 21233280, 21233280
- PRSS3: PMID 23721226, 24492011, 24766658, 20202937, 20227292, 21125386
- EIF4A1: PMID 22509910, 22509910, 22509910, 20359507, 22757755, 22216185
- TP53: PMID 22972749, 22972749, 24126240, 22995369, 22086179, 20651330
- DECR1: PMID 22202809, 22081873, 22926582, 20515413, 20887732, 23301697
- NR3C1: PMID 19874883, 20223255, 22491064, 22491064, 22907820, 22521626
- MTHFD1: PMID 22378735, 21543238, 22961839, 21156972, 19649727, 23190757
- ACOX2: PMID 21658004, 20807799, 20807799, 21988699, 21988699, 20063901
- DDR2: PMID 22520759, 22143770, 20693451, 22687580, 22236206, 24629841
- ALB: PMID 19175455, 24801896, 24473146, 24354771, 23159529, 20460840
- BBS9 (Bardet-Biedl syndrome 9): PMID 22235749, 24788784, 22101423, 23217323, 23357156, 21482284
- PTH: PMID 22792251, 19711445, 22160955, 22293522, 21642377
- CYCS: PMID 23631395, 21480759, 21229618, 20799725, 21961804, 23412550
- MTR: PMID 23883695, 21417249, 24711369, 24019620, 19361795, 19361795
- F3: PMID 21254311, 21482284, 20008134, 22095253, 20662535
- SIRT1: PMID 21044047, 22580750, 23415654, 19853062, 24552105
- APP: PMID 23249141, 21054384, 21054384, 22500616, 22584618, 19854267
- NDUFA5: PMID 20610779, 24252463, 21625124, 21296661, 20582794, 22798354
- HSPA4: PMID 24146099, 21842121, 24331433, 23397141, 23629654
- PITX2: PMID 21654506, 20823519, 23392989, 22119903, 20458436
- SLC25A20: PMID 21341395, 22645992, 20629621, 20823519, 23706745, 20527820
- KCNK2: PMID 20002101, 24801307, 20811500, 21224218, 21224218, 22636169
- LYZ: PMID 24855140, 21525641, 23354716, 24896224, 24681316, 23435290
- PRDX5: PMID 20510353, 22926582, 19758321, 22884457, 19958171, 22015433
- MMP1: PMID 20923886, 23705892, 24578214, 21233280, 23525608, 23525608
- MMUT: PMID 20174775, 21748409, 20412928, 21153419, 22422209, 23580368
- VIPR1: PMID 23099805, 21644223, 20352340, 20808328, 21223993, 22961839
- HEBP1: PMID 22580750, 23036869, 22676582, 24126418, 24126418, 23395854
- REG3A: PMID 21447108, 20600945, 20732293, 23629654, 20382209, 23052097
- ACSM3 (acyl-CoA synthetase medium chain family member 3): PMID 22942290, 25025695, 24118949, 21910334, 20435339
- HSD17B6: PMID 22086179, 22661703, 22519292, 24192352, 24583268, 20382160
- MT-ND5: PMID 22759514, 21131053, 22917175, 21482521, 23638951
- PPT1: PMID 21770367, 24084156, 20121248, 22159001, 23314592, 21803668
- DHFR: PMID 23220194, 24730604, 20483185, 22167646, 19853062, 22961839
- PHETA1: PMID 22832985, 24616228, 23189196, 21605677, 22951388, 22951388
- MAPK3: PMID 20110751, 21177758, 22676582, 22676582, 24167577, 19748164
- HPD: PMID 20208440, 22411977, 24386297, 20381366, 21696616, 23640683
- HBB: PMID 21944252, 21428215, 24354771, 22200925, 21132238, 21132238
- PCNA: PMID 23859838, 20156580, 24059999, 20943461, 22773562, 23669448
- SLC19A1: PMID 24412677, 24412677, 20083604, 20083604, 20310006, 20036773
- GNE: PMID 21873062, 21873062, 21310813, 21321532, 20860667, 20368703
- NONO: PMID 22623065, 21472561, 23480755, 23871892, 21223993, 20527820
- SLC17A5: PMID 20398952, 24217942, 22547184, 23246394, 19950230, 22913202
- PLCB4: PMID 22569840, 20437064, 23658018, 24931904, 24931904
- EDN1: PMID 20160653, 20160653, 23226943, 21292265, 21292265
- MTOR: PMID 23919886, 22045296, 20144629, 21106925, 20038583, 22298573
- NSG1: PMID 22086179, 23036869, 21536668, 23424995, 23934182
- ATP8A2: PMID 23890127, 24846185, 20864509, 23096403, 24673358, 23189196
- ASRGL1: PMID 24295685, 22547184, 24157738, 21048860, 22913202, 20832266
- ENO1: PMID 20038587, 19139748, 24009698, 23110715, 23285211, 23840871
- STAT3: PMID 24708244, 24571921, 23861822, 21321532, 20368703
- GCSH (glycine cleavage system protein H): PMID 20456655, 24825818, 22171071, 22171071, 22171071
- TYMS: PMID 21269855, 20310006, 20310006, 20237949, 23893618, 21792634
- IFNA1: PMID 23028328, 22509910, 23207069, 23534382, 22079390, 24246772
- MAT2B: PMID 22271545, 23363077, 23363077, 23453262, 24950374, 22430800
- CYGB: PMID 22936775, 21902596, 23355637, 22362652, 19895900, 21920950
- GCLM: PMID 21369939, 20548286, 23967023, 19923196, 21430206
- FEZF1: PMID 23338950, 23684789, 19711445, 24292023, 23971515, 20435339
- PON2: PMID 21104436, 23429073, 21958229, 23908111, 23938051, 20458436
- MMP2: PMID 23480758, 21382440, 21382440, 20370796, 20227264, 20565474
- AGT (angiotensinogen): PMID 22266351, 23137822, 23137822, 23386604, 21163864, 21812274
- GGT2P: PMID 20654103, 19950230, 21086649, 24065197, 25031572, 23638951
- MET: PMID 21716012, 21447108, 22795787, 21570201, 24700391, 24825818
- SHMT2: PMID 22220685, 22220685, 22220685, 23015737, 22527288, 22023442
- APRT: PMID 22916930, 21304254, 22988602, 23422484, 22951295, 20139187
- CYP2C8: PMID 24842243, 20118189, 22588640, 23855749, 21792634, 20233948
- SLC7A1: PMID 23281766, 23179931, 24248636, 20577846, 21705054, 24669211
- MPO: PMID 23760005, 21705054, 23507783, 22609005, 23928335, 21917758
- BHMT: PMID 21952238, 21736807, 22430800, 22775318, 22847001, 24769283
- CNPY2: PMID 23020581, 21131597, 20117790, 21301207, 20449600, 20449600
- TTR: PMID 23414091, 21978499, 20979939, 20979939, 24030829, 22537653
- PRDX2: PMID 20121218, 20391526, 21058033, 20333444, 21508834, 23449776
- PRDX1: PMID 20577846, 24097943, 21385868, 20434969, 20008833, 22840322
- POLD4: PMID 20188737, 20013880, 21428890, 20691207, 20471811, 22171558
- GCK: PMID 22912935, 21853037, 21853037, 23686330, 21106925, 19952346
- EIF4EBP1: PMID 24089634, 23919886, 23919886, 20038583, 22216185
